Organism: Mus musculus (genes given as human orthologs)
Source: Harmonizome dataset Allen Brain Atlas Adult Mouse Brain Tissue Gene Expression Profiles
Set type: tissue
Association: gene-tissue associations by differential expression of gene across tissues
Measurement: gene expression by in situ hybridization

High expression (533):
REM2, PARD3, SLC22A1, SH2D5, SLPI, ATP5MF-PTCD1, SPACA1, INF2, MTERF1, TACR1, PAPOLB, PARP3, SLC35E1, LRRTM3, GUCY1A1, UVSSA, NR0B1, RPS6KA4, PRKAR2B, PSAPL1, CLIP4, GPR83, HPF1, PTTG1IP, VWC2L,
TOMM70, NUP93, CHMP1B, SLC34A3, SERPINA9, SLC25A53, TRIM50, ACY1, EFHC2, MCHR1, KIF6, AKAP1, ELAPOR1, PPP2R2A, NPHP1, SEMA5B, SLC2A13, PMEL, RPS6KA5, NANOS1, TESC, RASGRP2, TTC29, POU3F4, TPPP2,
ELMOD1, BCR, HLTF, GAL3ST3, TMTC1, GPR6, CHRM4, NDRG4, SMAD4, CCDC9B, SMPD3, CALN1, HTR1B, WFS1, GSG1L, C18ORF21, GPRIN3, GNAL, ACER3, SPEG, GARIN1B, STRN, TBC1D8, STK26, MGAT4A,
ADORA2A, SAMD12, ZSWIM6, SH3RF2, SLC39A2, PDE10A, STAR, RTP1, DLX6, FLRT3, SMG5, KAZN, SMARCD3, RXFP2, PPP1R1B, ZNF770, KCNK2, CACNA2D3, RASD2, AFG1L, ACYP1, SPATA13, CDC42EP3, GNB5, ARG2,
SPTBN4, PHACTR1, MAP2K1, C8A, SUMO3, PPP1R2, ZNF646, DRD5, SNX25, TPST1, RGS9, FLJ22184, PLS1, CDK19, PGPEP1L, DNAI1, PPP1R3B, LRRK2, DGKI, SYTL5, OTOF, OSBPL8, MELK, CBR3, TRERF1,
PDYN, FCHO1, ITGA5, BRAF, RARB, C11orf52, SPATS1, DRD1, ABLIM2, CHST15, GDNF, WNT2, RIC8B, STRIP2, VWA2, ARL13B, HIRIP3, TCTN3, PPP4R1, IPPK, TMEM88, FHIP2B, MDH1B, LINGO3, PDE7B,
CPNE5, WDPCP, CPA2, TRIM21, CIPC, GPR88, TNS4, DSTYK, BCL11B, AREL1, C3orf38, MBD3, ERLIN1, CDHR3, SCMH1, LZTS3, KDM3A, WDR4, SLC41A1, CPPED1, NETO1, ACTL6B, PRSS46P, CCDC187, PCMTD1,
DRD2, KCNJ2, SUN2, CFTR, GCLC, CLCA4, PLCL2, FAM171A1, TESMIN, PIBF1, HHIPL1, DHRS4, S100A5, MTA2, LPL, GRIPAP1, KRT24, PPP3CA, ZBTB14, PHF21A, SRM, MAN1A1, MBNL2, LTBR, ROBO1,
MLLT10, DCAF13, TRAIP, SCUBE3, DCAF17, YRDC, FAM110B, DGAT2, APOL6, SERTAD4, PPP1CA, ADCY5, CA12, RYR1, HTR2A, C3orf70, DPY19L3, AP1S1, ZBED3, FILIP1, KCNIP2, RAD54L2, IVNS1ABP, GNG7, FCER2,
CCR9, AHRR, CA11, CTLA4, PRKCH, NINJ2, FGF14, ZMYND11, HOGA1, KCNA4, SERPINA7, PAPOLG, RPS6KA3, MYT1L, C8B, CYP3A7, PNPLA1, DOLPP1, SLC13A5, AP1S3, AZI2, RGS2, GNB4, SYNDIG1L, KCNA5,
HACD2, GLCE, TCF21, RGS20, GPANK1, ADGRL3, WDR37, ALX3, GRM3, BRMS1, PTPN5, PENK, HTR5A, SELENOW, TNFSF8, RBM18, PTF1A, DCUN1D3, RBM41, CNFN, DPM1, RAB40B, ACTN1, PADI4, ARHGAP45,
MOB3A, PPP1R7, MEIS2, GAD1, KLHL36, PDE3A, DNMBP, CNTNAP2, IFNA4, GABRD, PDPK1, TRIQK, MN1, SLC35D3, OXSM, MEGF10, GDF1, CARD11, SLMAP, ZFYVE21, SPATA6, ZNF280C, ADAMTS9, CRYBG3, MAN2B1,
BNIPL, ST8SIA3, SLC28A3, OPRK1, CYLD, ZNF513, ADISSP, POLD1, MRGPRX2, INTS10, UMODL1, CCDC12, ZNRF1, DGKB, PDZD8, CCNA2, MSTN, ARHGEF7, SOWAHA, SLC4A11, TMEM81, HNRNPC, TMEM164, SELPLG, LMO1,
ARHGAP10, EGR4, WDR17, TAF4, ZFYVE1, SMIM7, RC3H1, IQCC, NFS1, TREM2, SPATA2L, TET1, MEFV, VRK1, TDRP, USP30, NAA40, GABRG3, PTPN6, CHUK, HOXC8, PLEC, PSMA7, TEAD4, SOX8,
RHOH, SERTAD2, FOXA3, OTULINL, LRATD1, TMOD1, CPSF3, CDO1, SPOP, TUT4, SH3GLB2, DHX32, HYAL3, ADCY4, DCLRE1C, SRD5A2, COL6A1, HMBS, NTS, JCAD, SESN3, KLHL10, DGKH, TAC1, PLEKHA5,
MSH3, LRRC1, OTUD7B, YLPM1, FAT3, GMNN, LHX6, MAP2, FGA, SLC17A8, FAAP20, NUSAP1, PMEPA1, CDHR5, TRANK1, CSTF3, WDR19, ZNF471, ZDHHC24, CHTF8, NAA16, RAP2B, GEMIN8, CD5, FGF4,
ITGB1BP1, TMTC4, LRP6, ZC3H11D, ZC3H10, IL17A, GABBR1, KCNQ5, RAMP1, KCTD11, MRTFB, MRPS33, ASXL2, LONRF3, ROMO1, GPR155, MCM3AP, BTG3, PPP1R9A, CSN3, CELA2A, CCDC25, USP28, DRD3, CPB2,
ACTL7A, CACNA1H, PPP1R1A, RNF151, GPR152, DOCK10, ROR1, ABRACL, ZNF569, ZC3H11A, CCDC59, NOP14, PDE8B, HEXB, TRIP6, CHMP4C, FBXL16, NSMCE2, LILRB4, KHDRBS1, TMPRSS11A, AK2, TTC7A, ELP6, TNFAIP6,
KLHDC1, HTR7, ADAM12, NSG1, BAIAP2, HOXD3, ZBTB34, IL36B, ZNRF2, ARHGEF9, DZIP1L, YPEL2, PNMT, MACC1, KPTN, ATXN1, MOSPD2, PLD4, OR5A1, C1QTNF4, TNNI1, GORASP1, TIAM2, MFSD8, MYO1B,
METTL9, ADGRB3, PPP2R5D, MOCS3, UBQLNL, SCFD2, QSOX2, BPIFC, CWC27, E2F3, ARGLU1, ATP6V1B1, HAS1, CD4, HRH3, PRM3, INTS7, CEP89, KIAA0040, HOXC10, AIFM1, TMEM120B, ARPC2, HPCA, STK32C,
FBXO43, CSNK1G1, ITM2C, GAD2, KCNJ4, MRTFA, TRRAP, CGA, PSMC3IP, PITPNM2, CRACDL, TENM4, PRKCE, ROR2, PIRT, TENT2, NRG2, KLHL7, DBR1, ZDHHC14, SPOCK3, PCDHGA10, SLC4A3, TPGS2, SGCA,
SCN4B, RRAGD, PCDHGA7, KCNT1, LPIN3, NRARP, ZNF416, SYT14

Low expression (501):
CXCL6, SLC2A2, HTRA2, HYKK, MYB, TUBD1, MPI, DNAH12, CEBPG, CD83, AIFM3, SUN3, ODF2, LOC102723899, ECI1, GXYLT1, CLEC18B, SCML4, LOC100507656, DIO1, ARMH1, SCGB3A1, CLK3, KNDC1, TTC38,
CCDC89, SPOPL, HYCC2, NOL10, HOXD4, TINAGL1, IFT81, MCM2, YPEL4, ZBTB4, FANCI, ITGAD, VSIG10, CYP4F2, LAPTM4A, TAAR6, NFKBIL1, EPHB3, IFTAP, TMEM150C, PSMA1, FBXL8, PSMB4, CBLN3, SNRNP35,
MAST4, MMP20, IFNK, PCDHGA2, WDR77, CNRIP1, LMNTD2, XRRA1, ADGRV1, PRDM5, OTOS, EPPIN, IL40, TUBAL3, DSTN, LAX1, GHSR, LIG3, MAPK15, LAMP1, MARCO, TYMP, DDX55, C16orf90, PGC,
RHOF, C12orf71, TREML2, WDR86, NIPAL1, TSEN2, LRP8, MARS2, GTF2A1, ZNF790, PRDM6, CLRN3, SLC25A36, SLC22A2, MYOF, ADCYAP1, MGME1, RP1, CASQ1, MED22, KLRB1, PIGH, SELENOV, AK4, POU5F1,
A4GALT, KLHL34, RASL12, FOXC1, CD34, LIMK1, OR52B2, LOC100132146, KDM4C, SALL4, MTUS2, SEPTIN2, DOCK9, MMAA, HDHD2, NCCRP1, CUBN, ZMAT2, GBP6, TERF2, VGLL4, SUSD4, TMEM145, VAMP3, DTD2,
TFRC, TONSL, KAT8, ERO1B, PUS7L, ZNF567, TIE1, WNT8B, GJB5, TAS2R1, RPS10, STRIP1, PSMC2, G6PC3, CDC6, UBA2, CRKL, ADAMTSL2, METTL18, ALDH7A1, PDPN, MCM9, PSTPIP1, LILRB3, NUBP2,
PROM2, TMEM232, SEPTIN3, UAP1L1, PSME3, RHBDF1, ADAMTS6, SSNA1, OSR1, UCHL5, DTX1, ITPR3, CTIF, NAALADL2, C4orf17, RAB44, THEM4, PAQR6, SYT13, TMEM221, CRIM1, SYTL2, ABCC6, RNF130, AP5B1,
STMN2, SPACA9, BMP5, FAM185A, MAGEH1, AMPH, B3GNT4, NEK8, NAP1L3, ACP3, CCDC28B, CYP2U1, PRPS2, HKDC1, DYNC1LI2, BEND6, CRBN, GBF1, SLC38A12, MAST2, NMU, FAIM2, GSAP, CIB4, NRN1,
SLC35D1, TMEM43, PSMA5, PCDHB2, RBM38, MMP8, DECR2, TSKU, CDK5RAP2, DMRT3, BMAL1, RELA, CXorf65, ARHGDIG, TMEM266, ANKRD9, ASB5, DNAH11, RBFA, CARS1, MSRB3, REG1A, DDX3X, NINL, LGI4,
CTF1, UBE2N, CDKN1A, SKA1, PAK1, OR52J3, DSP, HERPUD1, ARID5B, S100A4, EGFLAM, OLFM1, GHR, MARCHF8, POLR2A, TMEM95, HEMK1, OXLD1, PAX9, HEATR5A, MKKS, CHEK2, PRKAA1, TEX44, NID2,
ARHGAP35, ANKRD13D, TG, SLC20A1, EDN2, MAST1, MOV10L1, TLE6, GRK4, CIB3, TCEA3, MAP3K20, SPARCL1, FLNB, PRPF40B, SYT4, DUOXA2, FMO4, CLN6, HJURP, RAN, CTTN, LZTFL1, SMCO1, FTH1,
LARGE2, PRODH2, VAMP1, TTLL8, IDE, KRT76, SYTL3, IHO1, AGAP3, STMND1, TNIP3, IRX4, MATCAP1, USP44, ARMC3, ZDHHC16, PRLR, PLG, SH2D4B, SELENON, RGSL1, ZNF420, TBC1D8B, CALHM4, LY6G5C,
DNAJC6, PHLDB2, KLHDC2, FCHO2, SPRR3, PHF20, REL, CD36, BAIAP2L2, ZIC5, GABBR2, OR52D1, PCBP4, SLC39A12, ZBTB24, MARCHF1, SSH1, TDRD5, NBEAL2, APBB1, RASSF2, TRIM8, SGPL1, PIM3, TBC1D1,
SPNS2, MAVS, TAFAZZIN, CLEC16A, PRSS58, KATNB1, TMEM256, SLC16A9, RIBC2, GPSM3, RPUSD4, ZC3HAV1, RNASEH1, MTCH2, PKD2L1, MIPOL1, C5orf63, BMP8A, RPH3A, SLC6A2, ULBP1, KRT34, PALMD, PCBD2, DYNC1I1,
MIA, FZD1, CLPB, MTRFR, CCDC136, RBBP4, DYDC2, NCOR2, SPEF1, DNASE1L1, TTLL7, IL27RA, PYGB, AQP11, SYP, TEAD1, TTR, APMAP, SLC39A9, IFT46, STXBP1, PTCRA, TBCD, IGFBP5, TUBA3E,
FSIP1, TTLL5, MYO1E, SEPTIN12, UQCC6, XRCC3, SESN2, CCL25, KCNU1, SYNGR1, CA13, PNMA3, ETS1, DUSP13B, TSPAN6, PAK1IP1, RERE, CRYBG2, ELP3, MAEL, CDAN1, ITGA6, LRRD1, OSM, C4orf46,
C12orf43, CCDC138, AGPAT4, ENTR1, AARD, CASKIN1, EML3, EYA4, MAPK13, NCKIPSD, HSH2D, ABRA, ZSWIM2, JRKL, TCEA2, PTDSS1, AQP9, GPHB5, STARD7, ADPRH, PIEZO1, HSD17B12, ETFA, CNN3, OGG1,
VPS26C, HEXIM2, WARS1, TBX22, CYS1, CAVIN4, SUDS3, NFIB, PLA2G7, PLCZ1, FRMPD1, METTL26, KCTD21, UBQLN3, TMEM74, CHP1, FGF13, PGAP4, CASP9, SMARCA4, IMPG1, PLXNA1, ARFIP1, VIT, DAND5,
RHOJ, FCER1A, TPST2, COL12A1, C2orf76, EDEM2, PPARG, NOP53, CHTF18, POU2AF3, CYP39A1, IQSEC1, RCL1, ANAPC7, TPRKB, COG7, PRKRA, ZCCHC2, SLC22A4, H1-0, OR11H6, TCP11L2, SLFN12L, TKTL1, CFLAR,
MGMT, TOLLIP, NDUFC1, MPDZ, PNLIPRP1, AUH, COG5, TXNDC15, GRM8, JAK3, PFN1, USP35, TMEM108, RASEF, EDEM1, NID1, UTP3, LMNA, HERC3, RD3, SPMIP8, CHRDL1, TRAF2, ARL8A, TFAM,
FH

Gene set: ventral striatum
Those portions of the striatum located generally inferior to a plane representing the anterior commissure; includes the nucleus accumbens and some nuclei of the olfactory tubercle; may function in motor activities with emotional or motivational origins. (BRENDA Tissue and Enzyme Source Ontology, BTO_0004702)
